Transcription factor: PRRX2 (paired related homeobox 2)
Species: Homo sapiens
Database: ChEA3 tissue library, all tissues
Content: genes co-expressed with the factor in samples of this tissue

Co-expressed genes (300):
TWIST2, EFEMP2, MXRA8, VASN, MRGPRF, RCN3, COL6A2, CD248, IGFBP6, COL1A1, COL6A1, PCOLCE, LOXL1, ADGRA2, LOX, GREM1, FBLN2, GAS6, MMP2, IGFBP3, CEMIP, ADAMTS2, FBLN5, PODN, EHD2,
CREB3L1, EMILIN1, SCARF2, MRC2, RECK, ADAM33, COL12A1, LOXL2, WNT5B, COPZ2, COL16A1, TMEM119, SYDE1, FSTL1, TNFRSF11B, LRRC15, PSG5, SERPINH1, MYL9, ISLR, PAMR1, CKAP4, TIMP2, VEGFC, ELN,
ACKR4, SSC5D, PARVA, COL1A2, CAVIN1, FAM180A, FKBP10, PDGFRB, THY1, CLMP, LAYN, FRMD6, KCNK2, LGALS1, MARVELD1, IGFBP4, TAGLN, EVA1B, ITGBL1, PRRX1, FBN1, COL5A1, CCDC80, SLIT3, LTBP2,
COL6A3, NGF, PCDHGA12, NFATC4, C1R, ADM, STC2, FBLN1, TRAM2, PTK7, LAMB2, CYB5R3, FN1, SERPINE2, RAB11FIP5, EXT1, MFGE8, P3H3, DDR2, TGFB1I1, TPM4, FKBP9, MYO1C, CTHRC1, RRAS,
CTSK, PXDC1, SELENOM, GPR176, CD81, KIRREL1, MXRA5, LAMC1, B3GNT9, MARCHF4, THBS1, THBS2, CD151, EVC, NBL1, TPM2, ADAMTSL1, PTGIS, LMNA, CDH11, RARG, PXDN, PLOD1, CPZ, LRP1,
CRIM1, CALU, MYOF, ECM1, OSR2, NIBAN2, DKK3, HEG1, CERCAM, CCN1, TWIST1, ITGA11, LPAR1, GPC1, SORBS3, GALNT5, TGFBI, KANK2, ACTN1, SLC39A13, CITED2, TRNP1, SNX9, SH3PXD2A, TNC,
ADAMTS1, TSPAN4, KRTAP1-5, DKK1, PDCD1LG2, TUBB6, LAMA4, ITGB5, BDKRB2, BDNF, FOXD1, CYTH3, MKX, PDLIM7, MFAP5, HTRA1, CHPF2, ANGPTL2, ATP8B2, XG, MMP14, TRIOBP, GPX8, TNFRSF12A, AEBP1,
NDST1, COL5A2, ATP10A, POFUT2, OXTR, NEK7, C1S, PHLDA3, CLDN11, PCDHGB5, ALDH1L2, SDF4, KDELR3, A4GALT, JCAD, ZNF469, CALD1, SPARC, SEC61A1, SMPD1, TAX1BP3, HDLBP, NT5E, MYLK, DAB2,
ATOH8, FGF5, WNT2, FAM20C, SH3BP4, PTX3, RAB3IL1, DCN, PTGFR, FGF2, ITGB1, SCARA3, PHETA2, CAV1, CCND1, RNH1, BGN, QSOX1, CHPF, TRIP6, C12orf75, SULF1, ARHGAP23, ANXA5, NID2,
SHC1, LMO7, MEGF6, ATP2B4, B4GALT2, TWSG1, PLIN3, SEC24D, SVEP1, GREM2, CDC42EP1, AHRR, CRTAP, ARHGEF17, BMP1, ANTXR1, PLOD3, C11orf24, ZCCHC24, CYBRD1, LZTS2, RHBDF1, CSPG4, SLC12A4, FAM114A1,
SOD3, CAVIN3, ABL1, VIM, SPOCD1, TMEM184B, EXT2, FZD2, AFAP1, CCN2, ADAMTS8, SELENON, MXRA7, ZBTB47, RAB34, DAPK3, PRSS12, OSMR, LIMA1, NAGLU, PLPP3, DRAM1, SNX33, CAPNS1, LRP10,
ANXA6, OAF, PDGFRA, P3H1, KDELR2, FGFR1, WNT5A, CCDC71L, SURF4, ARSJ, SMTN, CLIC4, MMP3, RHOC, TERT, BDKRB1, GNG12, P4HA2, AC090094.1, TMEM214, CNOT12, LRRC32, NFIX, FERMT2, ZYX
